Structure: heart anulus fibrosus
Species: Mus musculus
Database: Alliance of Genome Resources curated wild-type expression
Identifier: EMAPA:37422
Parent terms: is a heart valve
Child terms with annotated genes: pulmonary valve anulus (4)
Aspect: anatomical structure

Genes expressed here (2):
- Adamts5 (ADAM metallopeptidase with thrombospondin type 1 motif 5): (TS28, immunohistochemistry) PMID:21749862
- Flna (filamin, alpha): (TS28, immunohistochemistry) PMID:20549728

Further genes annotated to more specific terms (4):
- Bgn (biglycan)
- Dcn (decorin)
- Fmod (fibromodulin)
- Lum (lumican)
